Gene set: MP_DECREASED_HEMATOCRIT
Species: Mus musculus
Database: MSigDB 2026.2.Mm, Mammalian Phenotype Ontology
Description: less than the average percentage of a volume of a blood sample occupied by red blood cells
Exact source: MP:0000208

Members (304):
4931422A03Rik, Abcg5, Abcg8, Ace, Actr8, Add1, Add2, Adgrf5, Agtr1a, Ahsp, Ampd2, Anapc7, Ank1, Apc, Apoe, Aprt, Arid3a, Atf4, Atp11c, Atp2c2, Atp4a, Atp8b1, Atpaf1, B4galt1, Baiap2l2,
BC049715, Bcorl1, Bnip3l, Btf3, C9orf72, Capza1, Cby1, Ccbe1, Cd47, Cd59b, Cdk12, Cebpa, Chd7, Ciapin1, Cibar1, Clec1b, Clptm1, Cntnap5a, Cog6, Col4a1, Col4a2, Col4a5, Crabp2, Csnk1g3, Ctsa,
Ctsd, Cuedc1, Cyp1a1, Cys1, Dbnl, Dcc, Dctn5, Ddx17, Deup1, Dhx15, Dhx38, Dhx40, Dmgdh, Dmtn, Dnm2, Dph6, Dpy19l3, Duoxa2, Dusp16, Dynlt4, E2f4, Ehf, Eipr1, Elk4, Emcn,
Enam, Enox1, Epb41, Epb42, Epor, Ercc2, Ercc5, Erfe, Esd, Exoc6, Ezh1, F9, Fbln1, Fbxo10, Fbxo11, Fbxo36, Fbxo7, Fech, Fgfrl1, Fgg, Fli1, Foxp3, Frzb, Gata1, Gba1,
Gda, Ggct, Gigyf2, Gimap5, Gmds, Gna11, Gng12, Golga5, Gpi1, Gpr22, Gsdma3, Gt(ROSA)26Sor, Gulo, Hcfc1, Heph, Hk1, Hmox1, Hprt1, Hsd17b1, Ikzf1, Il1a, Il2, Il2ra, Inf2, Inhba,
Ireb2, Irgm1, Itch, Itgb3, Kcnb2, Kcne2, Kctd1, Kit, Kitl, Klf1, Klhl18, Kmt2e, Knstrn, Krt17, Lama4, Lca5l, Lcp1, Ldha, Lgmn, Lhx2, Lig1, Lrfn2, Lsm14a, Lyn, Macroh2a1,
Mcm3, Mettl16, Mettl5, Miga2, Mir144, Mir146, Mir451a, Mocos, Morc3, Mpl, Mrpl58, Mrps18c, Msn, Mtus1, Muc13, Muc2, Myb, Myh8, Myl12b, Myo1e, Mysm1, Naaa, Nckap1l, Ncor1, Ndufv1,
Nemp1, Nfat5, Nfe2l1, Nfe2l2, Nherf2, Nipal2, Nmnat3, Nppa, Nsun5, Ntn4, Ogdh, Osm, Osmr, Ovol1, Pacsin2, Paip1, Pbx1, Pcdhb22, Pdgfb, Pdik1l, Peds1, Pfkm, Pgm3, Piezo1, Pik3c2a,
Pkd1, Pklr, Pknox1, Plaur, Plekhm2, Ppp1r15b, Prdx1, Prdx2, Prkaa1, Prkab1, Prkag1, Prkg1, Prom2, Prpf39, Ptch2, Ptgs2, Ptpn2, Pum3, Rab3gap2, Rasa3, Rbm38, Ren1, Rhbdl2, Ric1, Rida,
Rnf168, Rpa1, Rreb1, Rrm2b, Runx1, Septin14, Sgpl1, Sgta, Sik3, Skida1, Slc11a2, Slc20a1, Slc28a1, Slc29a3, Slc48a1, Slc4a1, Slc4a4, Slfn14, Smap1, Smc5, Smg6, Snai2, Snrnp40, Snx27, Socs1,
Sod2, Sp5, Spi1, Spo11, Spp1, Spta1, Sptb, Stard13, Steap3, Stxbp1, Syn3, Synpo2, Tal1, Tenm1, Tent5c, Tfrc, Tg, Tgm2, Thap11, Tiparp, Tmcc2, Tmem248, Tmem256, Tmem97, Tmprss6,
Tnip1, Tns2, Topors, Tpi1, Tpo, Trank1, Trem6l, Trf, Trip13, Trp53, Tspan33, Tspo2, Ttc7, Txnl1, Tyw1, Vaultrc5, Vps13c, Wdfy4, Wdr24, Wdr59, Xpo7, Zc3h12a, Zfhx4, Zfp28, Zfp36l2,
Zfp574, Zfp689, Zfp950, Zswim1
